Gene set: PMC3977945 F2
Species: Homo sapiens
Database: Enrichr library PFOCR Pathways 2023
Study: PMC3977945
Set type: genes read from a pathway figure of a published paper
Resource: https://pfocr.wikipathways.org/

Genes (9):
- RIPK4 (receptor interacting serine/threonine kinase 4)
- LRP6 (LDL receptor related protein 6)
- NLK (nemo like kinase)
- HIPK2 (homeodomain interacting protein kinase 2)
- GRK5 (G protein-coupled receptor kinase 5)
- LRP5 (LDL receptor related protein 5)
- TNIK (TRAF2 and NCK interacting kinase)
- APC (APC regulator of Wnt signaling pathway)
- GRK6 (G protein-coupled receptor kinase 6)
